# SPASTIC PARAPLEGIA, INTELLECTUAL DISABILITY, NYSTAGMUS, AND OBESITY

Organism: Rattus norvegicus
Source: Rat Genome Database disease ontology annotations
Evidence codes: ISO sequence orthology

An autosomal dominant neurologic disorder characterized by rapid growth in infancy, global developmental delay, spastic paraplegia, variable ophthalmologic defects, and dysmorphic facial features. (OMIM)

Genes annotated directly (3):
- Lrba (LPS responsive beige-like anchor protein): ISO from ClinVar PMID:25741868
- Gfap (glial fibrillary acidic protein): ISO from ClinVar PMID:11138011
- Kidins220 (kinase D-interacting substrate 220): ISO from OMIM; ISO from ClinVar PMID:17576681

Identifier: DOID:9008346
Synonyms: SINO
Parent terms: is a intellectual disability; is a hereditary spastic paraplegia; is a congenital nystagmus; is a obesity
